microRNA set: response to interleukin-9
Species: Homo sapiens
Database: miEAA, miRPathDB GO Biological process mature

microRNAs (2):
hsa-miR-223-3p hsa-miR-29b-1-5p
